TG(20:2n6/16:1(9Z)/18:3(9Z,12Z,15Z))
Homo sapiens, Harmonizome dataset HMDB Metabolites of Enzymes

Link: http://www.hmdb.ca/metabolites/HMDB53374
Set type: metabolite
Association: protein-metabolite associations by manual literature curation
Measurement: association by literature curation

Genes (34):
- APOA4 (apolipoprotein A4)
- CD36 (CD36 molecule (CD36 blood group))
- CPT1B (carnitine palmitoyltransferase 1B)
- PNPLA4 (patatin like domain 4, phospholipase and triacylglycerol lipase)
- CPT2 (carnitine palmitoyltransferase 2)
- MOGAT3 (monoacylglycerol O-acyltransferase 3)
- MOGAT1 (monoacylglycerol O-acyltransferase 1)
- APOE (apolipoprotein E)
- PNLIPRP1 (pancreatic lipase related protein 1)
- LIPF (lipase F, gastric type)
- LIPA (lipase A, lysosomal acid type)
- MGLL (monoglyceride lipase)
- APOA1 (apolipoprotein A1)
- PNPLA3 (patatin like domain 3, 1-acylglycerol-3-phosphate O-acyltransferase)
- LIPE (lipase E, hormone sensitive type)
- DGAT1 (diacylglycerol O-acyltransferase 1)
- DGAT2 (diacylglycerol O-acyltransferase 2)
- CPT1A (carnitine palmitoyltransferase 1A)
- MOGAT2 (monoacylglycerol O-acyltransferase 2)
- LIPG (lipase G, endothelial type)
- LIPC (lipase C, hepatic type)
- APOB (apolipoprotein B)
- PNLIP (pancreatic lipase)
- MTTP (microsomal triglyceride transfer protein)
- LPL (lipoprotein lipase)
- PLB1 (phospholipase B1)
- CEL (carboxyl ester lipase)
- P4HB (prolyl 4-hydroxylase subunit beta)
- PNLIPRP2 (pancreatic lipase related protein 2 (gene/pseudogene))
- APOA5 (apolipoprotein A5)
- APOC3 (apolipoprotein C3)
- CES1 (carboxylesterase 1)
- CETP (cholesteryl ester transfer protein)
- SLC27A1 (solute carrier family 27 member 1)
